# AZTREONAM

Organism: Homo sapiens
Source: DGIdb

Targets (6):
- CYP2C19 (cytochrome P450 family 2 subfamily C member 19): DTC
- CYP2D6 (cytochrome P450 family 2 subfamily D member 6 (gene/pseudogene)): DTC
- CYP19A1 (cytochrome P450 family 19 subfamily A member 1): NCI
- CYP1A2 (cytochrome P450 family 1 subfamily A member 2): DTC
- CYP2C9 (cytochrome P450 family 2 subfamily C member 9): DTC
- CYP3A4 (cytochrome P450 family 3 subfamily A member 4): DTC
